Set: mmu-miR-599
Species: Mus musculus
Database: Enrichr library miRTarBase 2017
Set type: experimentally supported targets of a microRNA
Resource: http://mirtarbase.mbc.nctu.edu.tw/

Genes (16):
Adpgk Col8a1 Ddhd2 Epha7 Gask1a Ifi44 Insig2 Ly6g6c Man2a2 Npr3 Podn Serpine1 Supt7l Tacc1 Vash1 Zeb2
